Curated Gene Ontology annotations of one organism
Evidence codes: IDA direct assay

host cell Golgi apparatus (cellular component, GO:0044177)
- X5ICX9 (Polyprotein): part of, IDA PMID:24304930

host cell endoplasmic reticulum (cellular component, GO:0044165)
- Q9IWA2 (Genome polyprotein 2): part of, IDA PMID:24304930
- X5ICX9: part of, IDA PMID:24304930

intracellular transport of viral protein in host cell (biological process, GO:0019060)
- Q9IWA2: involved in, IDA PMID:24304930

symbiont-mediated disruption of host cellular anatomical structure (biological process, GO:0052008)
- Q9IWA2: involved in, IDA PMID:24304930

Organism: Wheat yellow mosaic virus
